# GDP catabolic process (GO:0046712)

Organism: Homo sapiens
Source: miEAA, GO Annotations indirect mature

microRNAs (81):
- hsa-miR-520g-3p
- hsa-miR-17-5p
- hsa-miR-3649
- hsa-miR-30d-3p
- hsa-let-7b-5p
- hsa-miR-6819-3p
- hsa-miR-520a-3p
- hsa-miR-1207-3p
- hsa-miR-302c-3p
- hsa-miR-548a-3p
- hsa-miR-582-3p
- hsa-miR-891a-3p
- hsa-miR-93-5p
- hsa-miR-519d-3p
- hsa-miR-6791-3p
- hsa-miR-6787-3p
- hsa-miR-548ar-3p
- hsa-miR-186-3p
- hsa-miR-6513-3p
- hsa-miR-7107-5p
- hsa-miR-1234-3p
- hsa-miR-520c-3p
- hsa-miR-526b-3p
- hsa-miR-520b-3p
- hsa-miR-6790-3p
- hsa-miR-30e-3p
- hsa-miR-6800-3p
- hsa-miR-335-3p
- hsa-miR-583
- hsa-miR-302b-3p
- hsa-miR-106b-5p
- hsa-miR-302d-3p
- hsa-miR-644a
- hsa-miR-3135b
- hsa-miR-6778-3p
- hsa-miR-548e-3p
- hsa-miR-302e
- hsa-miR-520h
- hsa-miR-30a-3p
- hsa-miR-122-5p
- hsa-miR-3126-5p
- hsa-miR-484
- hsa-miR-20a-5p
- hsa-miR-6829-3p
- hsa-miR-6781-3p
- hsa-miR-5690
- hsa-miR-222-5p
- hsa-miR-378a-5p
- hsa-miR-520d-3p
- hsa-miR-3688-5p
- hsa-miR-4456
- hsa-miR-4257
- hsa-miR-4707-3p
- hsa-miR-3152-5p
- hsa-miR-3194-5p
- hsa-miR-6081
- hsa-miR-6836-3p
- hsa-miR-4469
- hsa-miR-548az-3p
- hsa-miR-335-5p
- hsa-miR-6849-3p
- hsa-miR-323a-5p
- hsa-miR-6877-3p
- hsa-miR-433-3p
- hsa-miR-20b-5p
- hsa-miR-595
- hsa-miR-6847-5p
- hsa-miR-548f-3p
- hsa-miR-373-3p
- hsa-miR-6821-3p
- hsa-miR-2682-3p
- hsa-miR-150-5p
- hsa-miR-302a-3p
- hsa-miR-876-3p
- hsa-miR-372-3p
- hsa-miR-106a-5p
- hsa-miR-6875-5p
- hsa-miR-4454
- hsa-miR-1976
- hsa-miR-6873-5p
- hsa-miR-520e-3p
